BIOCARTA_P53_PATHWAY
Homo sapiens, MSigDB 2026.2.Hs, BioCarta pathways

p53 Signaling Pathway. p53 is a transcription factor who's activity is regulated by phosphorylation. The function is p53 is to keep the cell from progressing through the cell cycle if there is damage to DNA present. It may do this in multiple ways from holding the cell at a checkpoint until repairs can be made to causing the cell to enter apoptosis if the damage cannot be repaired. The critical role of p53 is evidenced by the fact that it is mutated in a very large fraction of tumors from nearly all sources.

Members (16):
APAF1, ATM, BAX, BCL2, CCND1, CCNE1, CDK2, CDK4, CDKN1A, E2F1, GADD45A, MDM2, PCNA, RB1, TIMP3, TP53
